Organism: Homo sapiens
Source: Rat Genome Database disease ontology annotations
Evidence codes: IAGP association of genotype and phenotype

Genes annotated directly (5):
- TGFB2 (transforming growth factor beta 2): IAGP from ClinVar PMID:25046559
- EXT1 (exostosin glycosyltransferase 1): IAGP from ClinVar PMID:25741868
- COL1A2 (collagen type I alpha 2 chain): IAGP from ClinVar PMID:24140640
- GCK (glucokinase): IAGP from ClinVar PMID:19790256
- TNXB (tenascin XB): IAGP from ClinVar PMID:25741868

Disease: Shoulder Dislocation
Displacement of the HUMERUS from the SCAPULA.
Identifier: DOID:9001752
Synonyms: Glenohumeral Dislocation; glenohumeral dislocations; Glenohumeral Subluxation; Glenohumeral Subluxations; shoulder dislocations
Parent terms: is a Joint Dislocations; is a Shoulder Injuries
